Organism: Homo sapiens
Source: miEAA, miRBase Seed family mature

microRNAs (1):
hsa-miR-1471

microRNA set: CCCGCGU
